Compound: Moxifloxacin hydrochloride
Species: Homo sapiens
Database: DSigDB
Evidence: PubChem bioassay activity

Targets (2):
- SLC5A7 (solute carrier family 5 member 7)
- KLK7 (kallikrein related peptidase 7)
